Organism: Mus musculus
Source: Mouse Genome Informatics, Mammalian Phenotype annotations of single-gene genotypes

Genes whose perturbation gives this phenotype (16):
- Bin3 (bridging integrator 3): Bin3<tm1Gcp>/Bin3<tm1Gcp> PMID:18339847
- Brca1 (breast cancer 1, early onset): Brca1<tm3Cxd>/Brca1<tm3Cxd> PMID:15485917; Brca1<tm5.1Cxd>/Brca1<tm5.1Cxd> PMID:19996295
- Cdc25a (cell division cycle 25A): Cdc25a<tm1Dvb>/Cdc25a<tm1Dvb> PMID:18936171
- Cdkn1a (cyclin dependent kinase inhibitor 1A): Cdkn1a<tm1Tyj>/Cdkn1a<tm1Tyj> PMID:12810620; Cdkn1a<tm1Tyj>/Cdkn1a<+> PMID:12810620
- Cdkn2a (cyclin dependent kinase inhibitor 2A): Cdkn2a<tm1Cjs>/Cdkn2a<tm1Cjs> PMID:9393858; Cdkn2a<tm1(GFP)Cjs>/Cdkn2a<tm1(GFP)Cjs> PMID:14665695
- Gadd45a (growth arrest and DNA-damage-inducible 45 alpha): Gadd45a<tm1Ajf>/Gadd45a<tm1Ajf> PMID:10508513
- Hmgn1 (high mobility group nucleosomal binding domain 1): Hmgn1<tm1Mbus>/Hmgn1<tm1Mbus> PMID:16061652
- Mtf1 (metal response element binding transcription factor 1): Mtf1<Thyls-BALB/c>/Mtf1<Thyls-BALB/c> PMID:11526516; Mtf1<Thyls-BALB/c>/Mtf1<Thyls-MSM> PMID:11526516
- Nbn (nibrin): Nbn<tm1Zqw>/Nbn<+> PMID:14612522
- Per2 (period circadian clock 2): Per2<tm1Brd>/Per2<tm1Brd> PMID:12372299
- Ptch1 (patched 1): Ptch1<tm1Zim>/Ptch1<+> PMID:9585239; Ptch1<tm1Zim>/Ptch1<+> PMID:12386820; Ptch1<tm1Mps>/Ptch1<+> PMID:10545995
- Pten (phosphatase and tensin homolog): Pten<tm1Mak>/Pten<+> PMID:9799734
- Rassf1 (Ras association (RalGDS/AF-6) domain family member 1): Rassf1<tm1.2Brd>/Rassf1<tm1.2Brd> PMID:16135822
- Trp53 (transformation related protein 53): Trp53<tm1.1Xlu>/Trp53<tm1.1Xlu> PMID:20962274; Trp53<tm1.1Awbr>/Trp53<tm1.1Awbr> PMID:19779492; Trp53<tm1Glo>/Trp53<+> PMID:21317535
- Trp53bp2 (transformation related protein 53 binding protein 2): Trp53bp2<tm1Xlu>/Trp53bp2<+> PMID:16702401; Trp53bp2<tm1Cdlo>/Trp53bp2<+> PMID:19251665
- Uimc1 (ubiquitin interaction motif containing 1): Uimc1<tm1.2Amj>/Uimc1<tm1.2Amj> PMID:22896338

Phenotype: increased incidence of tumors by ionizing radiation induction
higher than normal frequency of tumor incidence induced by radiation in which the individual particle or photon carries sufficient energy to completely remove an electron from its orbit; common types of this radiation include gamma-rays and X-rays
Identifier: MP:0004500
Synonyms: increased incidence of ionizing radiation-induced tumors; increased incidence of ionizing radiation-induced tumours; increased incidence of tumours by ionizing radiation induction
Parent terms: is a increased incidence of induced tumors; is a abnormal response to radiation
